A3-KAW
Homo sapiens, Harmonizome dataset COSMIC Cell Line Gene Mutation Profiles

Set type: cell line
Association: gene-cell line associations by mutation of gene in cell line
Measurement: gene mutation by data aggregation

Genes (865):
EYS, MYBBP1A, R3HDM1, PIK3CB, ARID1A, ASB10, DLAT, SRGAP2, LARP1, NEMF, KIAA1958, NOX4, ADAM9, TICAM1, PCOLCE, PON3, F5, AXDND1, NIPAL3, TRIM68, PUS7, SH3TC1, KDM6B, CCDC157, LMAN1L,
PIGU, ASCC3, KARS1, FER1L6, TIMELESS, ZC3HAV1L, RIPOR1, CFAP43, SASH1, SCN2A, MACO1, DENND4C, ZSWIM8, DCHS1, NOC3L, VPS13C, IL12RB1, MDM2, KCNC4, SBF2, DOCK9, PAX3, SPEN, IL1RAP, S100A16,
BAZ2A, HACD3, NWD1, LY9, KCNJ12, GABRA5, ABCC11, FBLN2, ATP5F1D, CDK12, CACNA2D3, IFT54, RINL, ARHGAP1, LZTR1, NUDT19, PRKN, CASK, LRIT2, BAP1, TRPM8, VPS13A, PCSK1, EPB41L4A, SYCP3,
ANKRD13B, DDX4, DDX60L, RAD51D, LRRC34, SLC15A3, SLC20A1, CCDC62, ANO2, RAB26, WFS1, GSPT1, NR1I3, PLG, NEU3, FRRS1, ZFHX3, ZNF334, COL20A1, LARGE1, CEP164, SETDB1, SSX2IP, GPN3, KCTD20,
ANKRD11, CCDC88C, TLN2, DCDC1, CERS3, PANX1, OR6B1, FCGR3B, HEXA, SAAL1, GIMAP7, ZFP90, NMUR1, RSF1, FZD6, ANKRD20A4P, BMPR1A, NME1-NME2, CT47B1, INTS6, PRAG1, PRRC2A, VPS8, AGXT2, TBX21,
DNASE1, SLF2, ZC3H14, WNT5B, FCHSD1, RPL27A, ANKRD27, AMBP, IL33R, ZNF554, CNKSR2, AFG3L2, MPO, CCHCR1, RNASE9, CACNA1A, TRIO, MUC16, GCC1, CSPG5, TRIM23, KDM5C, PPEF1, LMO7, ARHGAP6,
CPD, SNX3, PRDM2, CUX1, NUP93, TAS2R7, PRRC2B, MORN2, MAP3K4, PLAAT3, DPYD, ANAPC1, ANK2, DPCD, PROM1, SRSF11, ZBTB12, XRN2, GPR25, WDFY4, ANKRD26, IVD, OPA1, SLC28A3, KL,
AKAP8, RTN1, NIBAN2, OR51F1, BTN1A1, INCENP, PTPN14, SOS1, TP73, ARID3C, NOXA1, MUC12, ARID1B, WDR7, NEDD9, NUP37, ZNF141, PLOD1, ATP10A, H2AC12, JMJD1C, NUP205, PEX1, PDCL, CDC25B,
TANC2, NFX1, BEST1, SYNGAP1, SC5D, SGMS1, ACSM4, KMT2C, OR4C12, CD84, SH2B1, SMPD4, BCKDHA, PLXNA1, MYH11, KHDRBS2, NID2, INPP5D, ALDH1L1, TERF2IP, TLR9, OR9G4, SLAIN2, DLGAP2, PCDHAC2,
CYSLTR1, PCDH11X, MUSK, FGF22, POT1, CYP4X1, ST6GALNAC1, BTBD16, HLA-B, NSMCE2, LRRC7, PCNT, ZNF784, DMBT1, CYP2A7, DVL1, TMIGD1, NCKAP5L, AKR1B1, HNRNPDL, ZNF275, CLCA4, KIAA0232, ANK3, PLCZ1,
CSPP1, DNAH8, DUSP26, SPRY1, CTSB, SLC22A25, CRX, MTNR1A, FCGR3A, LRP2, BHLHE40, ZBTB44, SMC1A, TCF12, MGA, AFF1, ZNRF3, VNN2, HIGD2A, ZNF583, TMEM181, NEK5, ANK1, TRIM72, ZNF398,
MAP4K1, MUC5B, CORO1C, HNF4G, DOCK8, RNGTT, TRIM37, ITGB2, CILP, MICAL3, TAFA2, HSPG2, GFM1, TBL1XR1, ITPR1, NEFM, RAI14, RNF169, B3GNT7, DDX55, FAM131B, UMOD, NTRK2, SLC6A20, SYN2,
ID3, BTG2, DUS3L, OBSL1, PLAGL1, TTC39B, MCF2L, TRIM56, GRWD1, ANAPC5, GEMIN4, SLC2A3, TLR4, RAB19, SLC9C2, PI4K2B, USP14, SGCB, PTPN6, AHNAK2, CYRIA, CLEC16A, SLC35B2, HAX1, AIF1,
AP2A2, SSH3, ZNF799, CENPL, PRUNE2, WDR47, PGK2, CARMIL3, SHANK2, BCL7A, HNF4A, RTN4RL2, DISP2, SMPD3, TTC17, ZNF781, NPBWR2, TLR6, MEFV, UVSSA, AIFM3, HYDIN, NBPF10, CYP26B1, P2RX7,
GABRA4, NANOGP1, RALGAPB, ARHGEF35, ZW10, SLC5A12, FRMD4A, CRYBG1, SLC12A5, CHAT, SAMD8, MRGPRF, CD5L, CARNS1, SNTG2, TLE4, PLEKHH1, NAV3, TDRD6, ZFP37, ZNF852, URGCP, RGS11, CD28, GRHL3,
NEB, PTPRS, IL7R, MEP1B, CCDC39, HLA-DOA, CELSR3, PNRC2, TTF2, MAMSTR, IFNA14, TMEFF2, SPATA2L, LPCAT4, ROCK1, ARK2C, POR, AUTS2, LSM14B, ZDHHC8, TRPV3, KLF17, GGCT, TIAM2, PCDHA1,
HIVEP1, FAM47C, PAK2, ZNF572, PEX3, HOXA1, KRT8P11, AHCTF1, ARAP3, ADCY7, HK1, TMTC4, OSR2, IFIT5, RGPD3, CSNK1G1, MAN1A1, MYH2, NALCN, ANXA2, MUC4, RAC1, HERPUD1, ABCA10, FAM110C,
BBS12, TBK1, SLC6A5, SDK1, USH2A, CIC, CRACD, RSPO3, MYO16, SCYL3, LRRC8E, H4C16, SAMD9, ATR, ZFHX4, SPRTN, APOB, SHCBP1L, CRYGS, SCML2, GIPR, MAPK12, SEC16A, PARPBP, FCMR,
ATP8B4, HNRNPM, YTHDF1, DPY19L4, ACKR3, TTN, PSMD10, PHETA2, NUP214, MTUS1, ANO4, ZNF234, STAG1, AVPR2, PLXNC1, OR5AR1, NBPF12, ZNF594, OTOL1, OR8K5, LENG1, LIMS1, SMC3, NCDN, EPHA10,
FLG, MRPL17, HDX, COL1A2, SLCO5A1, WDFY2, CTDP1, NIBAN1, ACAN, MELTF, XPO7, MUC19, ITGA10, TCHH, RASGRF1, NBEAL2, SNAP47, COL4A1, IL6ST, RNF213, NME9, DOCK6, RUBCN, KMT2A, IPO7,
ELK3, RP1, SLC18A3, CD47, SHROOM2, ARHGAP33, CASP8, PHYKPL, TM9SF2, CFAP97, CCDC134, MYB, CHRM2, MYC, TNFRSF19, TMEM8B, CNTNAP1, DNAH17, SYBU, DSG3, INTS1, GASK1B, KDM5B, EHD1, RTEL1,
H1-4, NUDT7, PRDM14, SAMD4B, WNK2, TLK1, PWWP2B, UNC13C, GRTP1, MUC2, EMILIN2, NKX2-4, B4GALT2, FCRLB, DUSP18, CNGB3, CHPF, CCSER2, VWA3A, OR2L3, SYNDIG1L, SDC3, ZNF500, FGFBP2, THEMIS,
ARHGEF25, PCDH7, XYLT2, GPR148, TJAP1, CDH8, KIF27, RTN4R, ANLN, SNX31, ZNF99, ROS1, POTEI, CLSTN2, ABRAXAS1, NUDT14, GLI4, DSE, KIAA1671, TAS2R31, COL28A1, CAPNS1, SDS, UBE2M, FRG2C,
ZNF592, UBAP2, AGO2, NBEA, ZNF732, MACF1, PSMC3, WDFY3, GJD4, CSK, SHROOM3, CROCC, OR2F2, SYTL1, TIPE2, BSN, RBPJ, THUMPD3, ANKLE2, EHMT1, MBOAT7, GNG13, DNAH14, RASA3, PCDHA5,
MTOR, PDE4DIP, NAXD, PLCB4, TPRA1, PAG1, TMPRSS15, KRTAP4-6, PAF1, INSYN2A, HNRNPA3, LYRM4, RPS6KA1, MUC5AC, B2M, STAB2, PHF3, RLBP1, RETREG1, CDC42BPB, C2CD2, PHKA1, MAP3K5, HLTF, PKD1L2,
FAT3, SHPRH, OTOG, LTB, ZNF106, FLOT2, ISG20, SERPINA12, SLC26A8, ZNF749, LIAS, ANKS1B, FGFR4, ZC3H7B, AMDHD1, GABPB2, RCBTB1, HECW1, OFD1, ADAM18, CHD6, CSN1S1, CFAP65, ANOS1, HHIPL2,
OR51L1, SGK3, DOCK11, VSTM2B, HSPBP1, IRF4, RINT1, OR5K2, RANGAP1, SVEP1, TTLL13, EPPK1, AKAP12, N4BP2, OBSCN, MCPH1, SACS, IGF2R, ZNF215, IRF2BP2, NEUROD6, SND1, GLUL, CACNA1C, RUSC1,
NME2, FBN1, TDRD1, CLCN7, EPB41L3, LRRN1, OTUD4, ETS1, ZNF189, MCCC1, CHD4, SMYD1, ECPAS, ADGRE5, METTL22, CDK5RAP2, SIX4, CYLC1, KIF6, DUOX1, NUCB1, MEX3B, OR4D5, RHPN2, AGK,
DLK1, LMF2, DGKQ, WT1, AKAP11, ENPP5, LRP1, GPAM, DDX59, ACSS3, MAGEB16, LRRC27, FAT2, ZNF93, BBS2, SVIL, SNRPA1, NPHP4, SLC5A2, LTBP4, LIMCH1, ATRNL1, FOXP1, WDR17, ATP1A1,
CEP57L1, UTP20, CHN2, ST18, IPO9, PIGT, PDE11A, CCDC78, APOF, CLCA2, ISYNA1, TONSL, RORA, STARD8, ZNF317, ZSCAN20, LRTM2, MX2, ZAP70, MPRIP, LRRC3, ELOA2, CDH13, RPL21P44, LRIG2,
KLK5, TEKT2, GPR75, CHTOP, TDRD9, CLIC3, TECRL, ZRSR2P1, PRKAG3, ZNF33A, SEMA4D, SLC45A2, ABRA, KCNQ3, ADD2, ZNF222, EPG5, PRAMEF1, TBC1D31, GPATCH8, OTX1, FCGR2A, RRP1, MICB, CPED1,
F10, MTMR7, ULK1, ZSWIM5, AMOT, FILIP1, SPINK5, KCTD8, ZNF814, HNMT, RASGRP4, ITGA8, ALDOB, CAMSAP2, LONP1, KEL, HIPK3, RPS11, ADH4, PIP5K1C, INO80B, PKD1, SPAG17, ADGB, PTBP1,
ZNF142, WFDC3, PHLDB3, HIVEP2, GLP2R, SYT2, PRKD3, AIFM2, PXDN, ANKRD31, COL6A6, KAT6B, ITGB1BP1, SRSF7, RYR1, RPS2, TUBGCP6, SOAT2, FYB1, ZNF528, ERMP1, ARHGAP11A, SPTA1, ZNF418, IFT46,
MSH2, SYNE1, COPS4, FAM151A, RIMBP2, TRIM33, DHRS9, PDCD4, WNK1, ZNF844, EIF3D, FIG4, NRIP1, CREBBP, CIAPIN1, LDHD, USP41P, CELF4, SCN10A, PRPF31, PRTN3, RTL9, BPTF, GABRA3, CUBN,
JUNB, SUSD2, CD109, ANO8, SPON1, MCM9, CHST2, CCDC61, WDR87, CD163L1, SPIC, HES7, DIDO1, RPTN, LONRF2
